Organism: Homo sapiens
Source: Harmonizome dataset DisGeNET Gene-Disease Associations
Set type: disease
Association: gene-disease associations curated from genetic association studies
Measurement: genetic association by data aggregation from genome-wide association and other genetic association studies

Genes (16):
- BCL2 (BCL2 apoptosis regulator)
- BIRC3 (baculoviral IAP repeat containing 3)
- CXCR3 (C-X-C motif chemokine receptor 3)
- GNA15 (G protein subunit alpha 15)
- KLRC4-KLRK1 (KLRC4-KLRK1 readthrough)
- KLRK1 (killer cell lectin like receptor K1)
- KRT20 (keratin 20)
- LPL (lipoprotein lipase)
- MALT1 (MALT1 paracaspase)
- MIB1 (MIB E3 ubiquitin protein ligase 1)
- MS4A1 (membrane spanning 4-domains A1)
- MYC (MYC proto-oncogene, bHLH transcription factor)
- MYD88 (MYD88 innate immune signal transduction adaptor)
- PDLIM7 (PDZ and LIM domain 7)
- PTPRC (protein tyrosine phosphatase receptor type C)
- RTEL1 (regulator of telomere elongation helicase 1)

Set: Low Grade B-Cell Lymphoma
Link: https://www.disgenet.org/browser/0/1/0/C0456861
